Cell type: Lymphatic valve, Lymph node
Species: Mus musculus
Database: singleCellBase
Papers: A Single-Cell Transcriptional Roadmap of the Mouse and Human Lymph Node Lymphatic Vasculature
Tissue: Lymph node

Markers, PMID 32426372 (1):
- Foxc2 (forkhead box C2)
